# Corticotropin Activation of Cortisol Production

Organism: Mus musculus
Source: SMPDB, Enrichment Map gene sets
Note: members projected from human orthologs

Genes (5):
- Gnb1 (guanine nucleotide binding protein (G protein), beta 1)
- Gngt1 (guanine nucleotide binding protein (G protein), gamma transducing activity polypeptide 1)
- Mc2r (melanocortin 2 receptor)
- Pomc (pro-opiomelanocortin-alpha)
- Prkacb (protein kinase, cAMP dependent, catalytic, beta)

Identifier: SMP0000310
